Organism: Homo sapiens
Source: Harmonizome dataset GO Biological Process Annotations 2025
Set type: biological process
Association: gene-biological process associations from curated gene annotations
Measurement: association by literature curation

Genes (356):
ABCB10, ACTA1, ACTA2, ACTC1, ACTG1, ACTG2, ADAM19, ADM2, ADTRP, AFDN, AGR2, AKT1, AKT2, ALOX12B, AMH, ANGPT1, ANK2, ANK3, APP, AREG, ATF4, ATM, ATP13A2, AVPR2, AZU1,
BMP2, BMP4, BMP6, BMP7, BMPR1A, BMPR1B, BMPR2, BPNT1, BRAF, BRCA1, BRDT, C1QTNF1, CALCOCO1, CALCR, CCL19, CCL2, CCL21, CCL3, CD28, CD34, CD36, CD3E, CD46, CD74, CDH15,
CDH5, CDK5R1, CDKN2A, CELF1, CIITA, CITED1, CITED2, CLDN19, CLDN3, CLDN5, CLEC7A, CLSTN1, CLU, CNTF, CSF1, CSF2, CSRP1, CTCF, CTCFL, CTSH, CUX2, CXCL8, DAND5, DDRGK1, DDX3X,
DGKQ, DHX36, DKK1, DLL1, DLL4, DNAJA4, DNMT1, DNMT3B, DTNBP1, DYRK2, E2F1, EGF, EGR1, EIF2AK3, EMILIN1, EPB41L4B, EPHB2, EPHX2, EPM2AIP1, ERCC6, ERP29, ETS1, EZR, F3, FBLN1,
FCER2, FER1L6, FGF13, FGF8, FGFR4, FN1, FOXD1, FUBP1, FUBP3, GAS6, GATA2, GATA5, GCGR, GDNF, GJA1, GPER1, GSK3A, GSK3B, GSN, HAND2, HCFC1, HDAC1, HFE, HGS, HIF1A,
HINFP, HMGA2, HMGN5, HOXA5, HOXD3, HPN, HSPA1A, HSPA1B, HSPH1, IAPP, ID2, IFNG, IFNGR1, IFNL1, IGF1, IGF2, IL13, IL1A, IL1B, IL32, IL33, IL4, IL6, INHBA, INS,
INSR, IRS1, IRS2, ITGAX, ITGB8, JAK2, KLF4, LAMP3, LAMTOR5, LDB2, LEF1, LGALS9, LGALS9C, LILRB1, LIMS1, LRP3, MAP2K1, MAP2K2, MAP4K2, MAPK11, MAPK14, MAPK8, MAPK9, MARK1, MAZ,
MBD4, MBIP, MED23, MED26, MEF2C, MITF, MSN, MT3, MTPN, MUSK, MYC, MYCN, MYD88, MYLK2, MYOM1, NAMPT, NANOS3, NAT8, NFE2L2, NFKB1, NGF, NKX2-1, NKX3-1, NLRC5, NLRP12,
NLRP3, NMD3, NOG, NOTCH1, NOX1, NR0B2, NR5A1, NRAS, NRXN1, NTRK2, NTRK3, NTS, NTSR1, NWD1, OCLN, ODAM, OLFM1, OSR1, OSR2, OVOL2, P2RX7, PARK7, PAX6, PDCD10, PDCD5,
PDCL3, PDE2A, PDGFB, PDGFRB, PF4, PGR, PHB1, PID1, PIK3CB, PIK3R3, PKP1, PLCG2, PLSCR1, POU3F1, POU3F3, POU4F1, PPARG, PPARGC1A, PPM1F, PPP1R3E, PRKD2, PRKN, PRMT1, PSEN1, PTPN22,
PTRH2, RAB27A, RAMP2, RAMP3, RBMS3, RDX, RELA, REST, RFX5, RFXANK, RFXAP, RGCC, RHOXF1, RHOXF2, RHOXF2B, RIGI, RIMS1, RIPK1, RLN2, RNF207, ROBO1, ROCK1, ROCK2, RPL11, RPL23,
RPL5, RPS3, RPS7, SCX, SEC16B, SFRP4, SIRT1, SLC11A1, SLC24A3, SLC25A37, SLC26A9, SLC2A10, SLC38A2, SLC6A9, SMAD3, SMAD4, SMOC2, SMOX, SNF8, SORBS1, SOS1, SOX11, SOX9, SPRY2, SRPK2,
SRY, STAP1, STAT3, STOX1, TADA3, TCF23, TERF2, TESC, TFAP2A, TFRC, TGFB1, TGFB2, TGFBR1, TGFBR3, TICAM1, TLE1, TLR2, TLR3, TLR4, TLR6, TLR9, TMEM106A, TMEM119, TNF, TNNC1,
TOR2A, TP53, TREM2, TSLIG3A, TSLIG3B, TTBK1, TTR, TWIST1, TYROBP, UBR5, VDR, VEGFA, VPS35, VSIR, VSTM2A, WARS1, WNT16, WNT3, WNT3A, WNT5A, WNT6, WT1, XBP1, YAP1, ZBTB7B,
ZC3H12A, ZNF547, ZNF580, ZNF683, ZNF804A, ZPR1

Gene list: positive regulation of macromolecule biosynthetic process
Any process that increases the rate, frequency or extent of the chemical reactions and pathways resulting in the formation of a macromolecule, any molecule of high relative molecular mass, the structure of which essentially comprises the multiple repetition of units derived, actually or conceptually, from molecules of low relative molecular mass. (Gene Ontology, GO_0010557)
Link: http://amigo.geneontology.org/amigo/term/GO:0010557
